REST_Panc1_hg19_4 (part 1 of 2)
Homo sapiens, Harmonizome dataset ENCODE Transcription Factor Binding Site Profiles

Set type: transcription factor binding site profile
Association: gene-transcription factor binding site profile associations by binding of transcription factor near transcription start site of gene in cell line
Measurement: transcription factor DNA-binding by ChIP-seq

Genes (5350):
AAAS, AAGAB, AAK1, AAMDC, AAR2, AARS1, ABCA15P, ABCB6, ABCB8, ABCC8, ABCD1, ABHD10, ABHD11, ABHD12, ABHD13, ABHD15, ABHD17B, ABHD2, ABHD5, ABHD6, ABI2, ABLIM2, ABT1, ABTB2, ACACA,
ACAD10, ACAD11, ACAD9, ACADM, ACADSB, ACAN, ACAP2, ACBD3, ACBD6, ACD, ACE, ACER3, ACOT13, ACOX1, ACOX3, ACP1, ACP2, ACSF3, ACSL3, ACSL4, ACSL6, ACSS2, ACTB, ACTG1, ACTL6B,
ACTN4, ACTR1A, ACTR2, ACTR3, ACVR1, ACVR1C, ACYP1, ADAM17, ADAM6, ADAMTS15, ADAMTSL4, ADAR, ADAT1, ADAT2, ADAT3, ADCK5, ADCY9, ADCYAP1, ADGRE5, ADGRG6, ADM, ADNP, ADNP2, ADO, ADORA1,
ADPGK, ADPRH, ADPRS, ADRA2A, ADRB1, ADRB2, ADRM1, ADSL, ADSS1, AEBP2, AEN, AFAP1L2, AFG1L, AFG2B, AFMID, AGBL5, AGFG1, AGGF1, AGK, AGO1, AGO2, AGO3, AGPAT5, AGRN, AHCTF1,
AHCYL1, AHNAK, AIDA, AIMP2, AIP, AKAIN1, AKAP1, AKAP10, AKAP12, AKAP8, AKIRIN2, AKR1A1, AKT2, ALDH3B1, ALDH7A1, ALDOA, ALG1, ALG10, ALG10B, ALG13, ALG3, ALG5, ALG8, ALG9, ALK,
ALKBH1, ALKBH3, ALKBH4, ALKBH6, ALKBH8, ALPG, ALPP, ALYREF, AMD1, AMER3, AMN1, AMOTL2, AMZ2, AMZ2P1, ANAPC1, ANAPC11, ANAPC13, ANAPC16, ANAPC2, ANAPC4, ANAPC5, ANAPC7, ANGEL1, ANK1, ANKHD1,
ANKHD1-EIF4EBP3, ANKLE2, ANKMY2, ANKRD10, ANKRD11, ANKRD13B, ANKRD13D, ANKRD17, ANKRD24, ANKRD29, ANKRD34C, ANKRD37, ANKRD39, ANKRD40, ANKS1A, ANKS1B, ANKS3, ANKZF1, ANLN, ANP32A, ANP32B, ANP32E, ANTKMT, ANTXR1, ANXA11,
ANXA2, ANXA4, ANXA5, AP2A2, AP2B1, AP3B2, AP3S1, AP3S2, AP4B1, AP4E1, AP4M1, AP5M1, AP5S1, AP5Z1, APBB1, APBB2, APBB3, APEH, APEX1, API5, APIP, APLN, APLP2, APMAP, APOC1,
APOLD1, APOM, APPBP2, APRT, APTX, AQR, ARB2A, ARF1, ARF3, ARF6, ARFGEF2, ARFIP2, ARFRP1, ARHGAP11B, ARHGAP19, ARHGAP19-SLIT1, ARHGAP20, ARHGAP29, ARHGAP4, ARHGDIA, ARHGEF12, ARHGEF16, ARHGEF17, ARHGEF28, ARID1A,
ARID2, ARID3A, ARID4B, ARIH1, ARL14EP, ARL15, ARL16, ARL2, ARL2-SNX15, ARL3, ARL4A, ARL4C, ARL6IP1, ARL6IP4, ARL6IP6, ARL8B, ARMC1, ARMC10, ARMC5, ARMC8, ARMCX1, ARMCX5, ARMCX5-GPRASP2, ARNT, ARPC1A,
ARPC1B, ARPC4, ARPC4-TTLL3, ARPC5L, ARPIN, ARPIN-AP3S2, ARPP19, ARRB1, ARRDC3, ARSK, ARV1, ASB1, ASB13, ASB3, ASB7, ASCC1, ASF1A, ASF1B, ASH1L, ASIC1, ASL, ASNS, ASPH, ASPHD1, ASPSCR1,
ASXL1, ASXL2, ATAD1, ATAD2, ATAD3A, ATAD3B, ATAD5, ATE1, ATF1, ATF4, ATF5, ATF6, ATF6B, ATG12, ATG14, ATG16L1, ATG16L2, ATG3, ATG4B, ATG5, ATG9A, ATIC, ATL2, ATL3, ATM,
ATP1A1, ATP1A1-AS1, ATP1A3, ATP1B3, ATP2A2, ATP5F1B, ATP5F1C, ATP5F1D, ATP5F1E, ATP5MC1, ATP5MC2, ATP5MF, ATP5MF-PTCD1, ATP5MG, ATP5MK, ATP5PD, ATP6V0A1, ATP6V0C, ATP6V0E1, ATP6V1A, ATP6V1B2, ATP6V1D, ATP6V1G1, ATP7A, ATP8B3,
ATPSCKMT, ATR, ATRAID, ATRN, ATRNL1, ATXN2, ATXN2L, ATXN7L1, AUNIP, AUP1, AURKA, AURKAIP1, AURKB, AVEN, AVL9, AVPR1A, AVPR1B, AVPR2, AXIN1, AZI2, AZIN1, B3GALNT2, B3GALT4, B3GNT5, B4GALNT4,
B4GALT3, B4GALT4, B4GALT7, B9D1, BABAM1, BABAM2, BACC1, BAD, BAG3, BAHCC1, BAIAP2, BAIAP2L1, BANF1, BARHL1, BATF2, BAX, BAZ1B, BAZ2B, BBC3, BBIP1, BBS10, BBS4, BBS5, BBS9, BCAP29,
BCAP31, BCCIP, BCDIN3D, BCL10, BCL2L1, BCL2L12, BCL2L2, BCL2L2-PABPN1, BCL7B, BCL9L, BCLAF1, BDNF, BDP1, BEGAIN, BEND3, BEND6, BET1L, BEX1, BEX2, BFAR, BHLHE40, BHLHE41, BICD1, BICDL1, BIRC2,
BIRC3, BIRC5, BIRC6, BKGD, BLOC1S1, BLOC1S1-RDH5, BLOC1S2, BLOC1S4, BLOC1S6, BLTP2, BLTP3B, BMERB1, BMF, BMPR2, BMS1, BMS1P4, BNIP1, BORCS7, BORCS7-ASMT, BORCS8, BORCS8-MEF2B, BPIFA4P, BRAF, BRAP, BRCC3,
BRD9, BRINP1, BRIX1, BRK1, BRMS1, BROX, BRPF1, BRSK2, BRWD1, BRWD1-AS1, BSDC1, BSG, BSN, BSN-DT, BSX, BTAF1, BTBD17, BTF3, BTF3L4, BTG1, BUB1, BUB3, BUD13, BUD31, BYSL,
BZW2, C10orf88, C11orf24, C11ORF48, C11orf65, C11orf68, C11orf71, C12orf57, C15orf40, C17orf75, C18orf32, C19orf12, C19orf33, C19orf48P, C19orf53, C19orf73, C1GALT1, C1orf35, C1orf52, C1orf74, C21orf58, C2CD3, C2CD4A, C2CD4C, C2orf42,
C2orf68, C2orf76, C3orf18, C3orf80, C5orf15, C5orf34, C6orf120, C6orf62, C8orf33, C8orf82, C9orf43, C9orf85, CA10, CAAP1, CABIN1, CABLES1, CABLES2, CABP1, CACHD1, CACNA1B, CACNG2, CACNG3, CACNG4, CACNG6, CACUL1,
CACYBP, CAD, CADPS, CAGE1, CAHM, CALB1, CALCOCO2, CALM1, CALM2, CAMK2D, CAMK2N2, CAMKV, CAMTA1, CANT1, CANX, CAP1, CAPN10, CAPNS1, CAPRIN1, CAPS2, CAPZA1, CAPZA2, CAPZB, CARHSP1, CARMIL3,
CARS1, CARTPT, CASC3, CASD1, CASKIN2, CAST, CASZ1, CATIP, CATSPER2P1, CATSPERD, CATSPERZ, CAV1, CAV2, CAVIN1, CBFA2T2, CBLL1, CBLN1, CBLN4, CBX1, CBX3, CBX3P2, CBX4, CBX5, CBX7, CC2D1B,
CCAR1, CCAR2, CCDC102B, CCDC107, CCDC121, CCDC122, CCDC127, CCDC13, CCDC137, CCDC142, CCDC15, CCDC159, CCDC191, CCDC24, CCDC43, CCDC50, CCDC57, CCDC59, CCDC6, CCDC61, CCDC7, CCDC77, CCDC78, CCDC85B, CCDC86,
CCDC87, CCDC88A, CCDC88C, CCDC90B, CCDC92, CCDC97, CCK, CCN1, CCN2, CCN5, CCNB1, CCNB2, CCNC, CCND1, CCND3, CCNF, CCNI, CCNJ, CCNJL, CCNK, CCNL1, CCNL2, CCNP, CCNT1, CCP110,
CCS, CCT2, CCT3, CCT4, CCT5, CCT6A, CCT6B, CCT7, CCT8, CCZ1B, CD151, CD164, CD2AP, CD2BP2, CD44, CD47, CDC20, CDC40, CDC42, CDC42BPA, CDC42EP2, CDC42SE2, CDC6, CDC73, CDCA4,
CDCA5, CDCA7, CDH2, CDH22, CDK1, CDK12, CDK13, CDK19, CDK2AP2, CDK5R1, CDK5R2, CDK5RAP1, CDKAL1, CDKL3, CDKN1B, CDKN1C, CDKN2C, CDNF, CDT1, CDV3, CEBPB, CEBPG, CEBPZ, CELF1, CELF3,
CELF4, CELF6, CELSR3, CEMIP, CEMIP2, CEMP1, CENATAC, CEND1, CENPA, CENPB, CENPF, CENPH, CENPI, CENPK, CENPS, CENPS-CORT, CENPU, CEP15, CEP164, CEP192, CEP20, CEP290, CEP350, CEP55, CEP57,
CEP57L1, CEP63, CEP70, CEP89, CEP95, CERS6, CETN3, CFAP20DC, CFAP299, CFAP46, CFAP52, CFAP65, CFAP68, CFAP90, CFL1, CFL1P1, CFLAR, CGAS, CHAC1, CHAT, CHCHD1, CHCHD2, CHCHD4, CHCHD5, CHCHD7,
CHD7, CHDH, CHEK1, CHGA, CHGB, CHKA, CHMP1A, CHMP2A, CHMP3, CHMP6, CHP1, CHPF, CHRAC1, CHRNA4, CHRNB2, CHST15, CHSY1, CHTF8, CHTOP, CHUK, CIB1, CIMAP1B, CIP2A, CIRBP, CIRBP-AS1,
CISD2, CITED2, CITED4, CKAP2, CKAP2L, CKB, CKS1B, CKS2, CLASP1, CLCF1, CLCN2, CLCN6, CLCN7, CLDN11, CLDN4, CLEC10A, CLEC16A, CLHC1, CLIC4, CLIP1, CLK1, CLK2, CLK4, CLNS1A, CLOCK,
CLPP, CLPTM1, CLPTM1L, CLRN1, CLRN1-AS1, CLSPN, CLTA, CLTC, CLVS1, CLYBL, CMAS, CMC4, CMSS1, CNBP, CNGA3, CNIH1, CNKSR3, CNNM1, CNOT11, CNOT12, CNOT2, CNOT3, CNOT6, CNOT8, CNOT9,
CNPPD1, CNPY4, CNRIP1, CNTFR, CNTN2, CNTNAP2, CNTNAP5, COA1, COA4, COA5, COA6, COA7, COASY, COG4, COG5, COG8, COIL, COL11A1, COL5A2, COL5A3, COL8A2, COL9A3, COLGALT2, COMMD1, COMMD10,
COMMD2, COMMD4, COMMD9, COMT, COP1, COPA, COPB1, COPB2, COPG1, COPS2, COPS4, COPS5, COPS6, COPS7B, COPS8, COPS9, COPZ1, COQ10B, COQ2, COQ3, COQ4, COQ5, COQ6, COQ8A, CORO1C,
COTL1, COX11, COX15, COX19, COX20, COX4I1, COX5A, COX6C, COX7A2, COX7A2L, COX8A, COXFA4, CPEB1, CPEB4, CPLANE2, CPLX1, CPLX2, CPLX3, CPNE1, CPNE4, CPNE8, CPNE9, CPS1, CPSF1, CPSF2,
CPSF4, CPSF6, CPZ, CRABP2, CRCP, CREB3, CREB3L4, CREBZF, CREG2, CREM, CRH, CRIM1, CRIP2, CRLF3, CRLS1, CRMP1, CRTC1, CRY2, CRYBA2, CRYM, CRYZ, CSAD, CSDE1, CSE1L, CSF1,
CSKMT, CSNK1A1, CSNK1D, CSNK1G3, CSRNP2, CSRP1, CST6, CSTF1, CSTF2T, CSTF3, CSTPP1, CTBP2, CTBS, CTDNEP1, CTDP1, CTDSP1, CTDSP2, CTDSPL2, CTIF, CTNNA2, CTNNB1, CTPS1, CTR9, CTSC, CTSD,
CTU2, CTXN2, CUEDC2, CUL2, CUL4A, CUL5, CUL7, CUL9, CUTA, CUTC, CWC15, CWC27, CWF19L1, CWF19L2, CXCL12, CXCL8, CXXC5, CYB561A3, CYB5B, CYB5R4, CYC1, CYCS, CYGB, CYP1B1, CYP20A1,
CYP26A1, CYP27C1, CYP4F29P, CYRIB, CZIB, D2HGDH, DAGLB, DALRD3, DANCR, DAP3, DAPK3, DARS1, DAZAP2, DBF4, DBF4B, DBI, DBNDD2, DBNL, DBP, DBX1, DCAF10, DCAF12, DCAF17, DCAF7, DCAF8,
DCBLD2, DCLRE1A, DCLRE1B, DCP1A, DCP1B, DCP2, DCPS, DCTN4, DCTN5, DCUN1D1, DCUN1D3, DDAH1, DDAH2, DDB2, DDI1, DDIAS, DDIT3, DDIT4, DDOST, DDX1, DDX11, DDX17, DDX18, DDX19A, DDX21,
DDX23, DDX25, DDX28, DDX39A, DDX39B, DDX41, DDX43, DDX46, DDX47, DDX5, DDX50, DDX51, DDX54, DDX55, DDX59, DDX6, DEAF1, DEDD, DEK, DELE1, DEMA1, DENND3, DENND4B, DENND5A, DENND6B,
DENR, DEPDC1B, DEPP1, DERL2, DESI1, DESI2, DGAT1, DGAT2, DGCR8, DGUOK, DHDDS, DHFR, DHPS, DHRS3, DHX35, DHX36, DHX37, DHX38, DHX57, DHX9, DIABLO, DIAPH3, DIDO1, DIPK2A, DIRAS1,
DIS3L2, DISP2, DISP3, DKC1, DKK1, DKK3, DLAT, DLG1, DLG2, DLK2, DLL3, DLST, DMAP1, DMTF1, DMWD, DNA2, DNAAF10, DNAAF5, DNAAF8, DNAI4, DNAI7, DNAJA1, DNAJA2, DNAJA3, DNAJB1,
DNAJB11, DNAJB12, DNAJB2, DNAJB6, DNAJC11, DNAJC2, DNAJC3, DNAJC7, DNAJC8, DNAJC9, DNAJC9-AS1, DNASE1L1, DNER, DNLZ, DNM1L, DNMT1, DNMT3A, DNPH1, DNTTIP2, DOCK1, DOCK9, DOHH, DOK7, DOT1L, DPAGT1,
DPCD, DPF2, DPH1, DPH2, DPH5, DPM1, DPM3, DPP10, DPP3, DPP8, DPY19L2P2, DPY19L3, DPY19L4, DPY30, DPYSL2, DPYSL4, DR1, DRAP1, DRC8, DRD2, DRD3, DRG1, DRG2, DSCC1, DSTN,
DSTYK, DTL, DTWD1, DTWD2, DTX3L, DTYMK, DUS1L, DUS2, DUS4L, DUSP1, DUSP10, DUSP14, DUSP15, DUSP28, DUSP5, DUSP6, DUT, DVL2, DVL3, DYNLL1, DYNLL2, DYNLRB1, DYNLT2, DYRK1A, DYRK1B,
DZIP3, E2F1, E2F6, E2F7, EAF1, EARS2, ECD, ECE2, ECH1, ECHDC1, ECI1, ECPAS, ECSIT, EDC4, EDEM3, EDN1, EDRF1, EED, EEF1A1, EEF1AKMT2, EEF1AKMT3, EEF1B2, EEF1D, EEF1E1, EEF1E1-BLOC1S5,
EEF1G, EEF2, EEFSEC, EEIG1, EEPD1, EFCAB7, EFHC1, EFNA5, EFNB1, EFNB2, EGFEM1P, EGFR, EGLN2, EGR1, EGR4, EHBP1L1, EHD1, EI24, EID2, EID2B, EID3, EIF1, EIF1AD, EIF2A, EIF2AK1,
EIF2B1, EIF2B3, EIF2B4, EIF2B5, EIF2D, EIF2S1, EIF2S2, EIF3A, EIF3B, EIF3D, EIF3E, EIF3F, EIF3G, EIF3K, EIF3L, EIF3M, EIF4A1, EIF4A2, EIF4A3, EIF4B, EIF4E2, EIF4EBP2, EIF4EBP3, EIF4ENIF1, EIF4G1,
EIF4G2, EIF5A2, EIF5B, EIF6, EIPR1, ELANE, ELAVL3, ELK1, ELMOD1, ELMOD3, ELOA, ELOB, ELOVL2, ELP2, ELP5, EMC1, EMC4, EMC6, EMC8, EME1, EME2, EMG1, EML2, EMP1, EMSY,
ENAH, ENC1, ENDOG, ENKUR, ENO1, ENO1-AS1, ENO4, ENOPH1, ENOSF1, ENOX1, ENPP1, EOLA2, EP300, EP400, EP400P1, EPAS1, EPB41, EPB41L2, EPB41L4A-AS1, EPB41L4B, EPC1, EPC2, EPCIP-AS1, EPDR1, EPG5,
EPHA10, EPHA2, EPHA7, EPHB3, EPM2A, EPN1, ERAL1, ERAP1, ERBIN, ERC1, ERCC3, ERCC5, ERCC6L2, ERCC6L2-AS1, ERCC8, ERH, ERI2, ERICH6, ERLEC1, ERLIN1, ERMAP, ERMARD, ERN1, ERRFI1, ERVK13-1,
ESCO1, ESF1, ESRRA, ESYT2, ETAA1, ETFA, ETFRF1, ETNK1, ETS2, ETV2, EVA1B, EXD1, EXO1, EXOC3, EXOC3-AS1, EXOC4, EXOC5, EXOC7, EXOC8, EXOSC1, EXOSC10, EXOSC2, EXOSC3, EXOSC4, EXOSC8,
EXT1, EXTL2, EZH2, EZR, F2RL1, FAABTP, FAAP100, FAAP20, FAAP24, FABP5P3, FADD, FADS1, FAF1, FAF2, FAHD1, FAM114A2, FAM120B, FAM135A, FAM13B, FAM149B1, FAM156A, FAM161B, FAM162A, FAM181B, FAM204A,
FAM216A, FAM217B, FAM218A, FAM219B, FAM220A, FAM222A, FAM222B, FAM227B, FAM234B, FAM24A, FAM24B, FAM24B-CUZD1, FAM3A, FAM43A, FAM53B, FAM53C, FAM76B, FAM78B, FAM86C1P, FAM89B, FAN1, FANCC, FANCF, FANCG, FANCI,
FANK1, FAR1, FARP2, FARS2, FARSB, FASN, FASTK, FASTKD4, FASTKD5, FAT4, FAU, FBF1, FBL, FBLL1, FBXL12, FBXL13, FBXL15, FBXL16, FBXL17, FBXL18, FBXL6, FBXL8, FBXO10, FBXO15, FBXO17,
FBXO2, FBXO22, FBXO24, FBXO27, FBXO28, FBXO30, FBXO31, FBXO36, FBXO44, FBXO45, FBXO46, FBXO5, FBXW4, FCGBP, FCHSD2, FCRLB, FDX1, FDXACB1, FDXR, FEM1B, FEM1C, FEN1, FERD3L, FGD2, FGD6,
FGF12, FGF18, FGFBP3, FGFR1OP2, FGFRL1, FGGY, FHIP2A, FIBP, FIGN, FIMP1, FIRRM, FITM2, FIZ1, FKBP10, FKBP2, FKBP9, FKBPL, FLJ13224, FLJ21408, FLJ30679, FLJ37035, FLJ42351, FLJ44511, FLNB, FLOT2,
FLYWCH1, FMC1, FMN2, FNDC1, FNDC3B, FNIP1, FOSL1, FOSL2, FOXA2, FOXD1, FOXJ3, FOXK1, FOXK2, FOXN2, FOXN4, FOXO3, FOXP4, FOXQ1, FOXRED1, FRA10AC1, FRG1, FRG1BP, FRS2, FSAF1, FSCN1,
FSCN2, FSTL4, FSTL5, FTL, FTSJ1, FUBP1, FUBP3, FUCA2, FUS, FUT2BP, FXR1, FYRD1, FYTTD1, FZD1, FZD5, G3BP1, G3BP2, G6PC3, G6PD, GAA, GABARAP, GABARAPL2, GABBR2, GABPB1, GABPB1-IT1,
GABPB2, GABRA1, GABRB3, GABRD, GABRG2, GAD1, GAD2, GADD45A, GADD45B, GADD45GIP1, GAK, GALE, GALK2, GALNT10, GALNT9, GANAB, GANC, GAPDH, GAREM2, GARS1, GAS5, GATA5, GATAD1, GATAD2A, GATC,
GATD1, GATD3, GBA1, GBA1LP, GBA2, GCC2, GCLC, GCLM, GCN1, GDAP1, GDAP1L1, GDE1, GDF15, GDF5, GDF6, GDI1, GDI2, GDPGP1, GEMIN5, GEMIN7, GEMIN8P4, GEN1, GET3, GET4, GFER,
GFI1B, GFM1, GFM2, GFPT1, GGA3, GGACT, GGCT, GGCX, GGPS1, GHSR, GID8, GINM1, GINS1, GJA10, GJD2, GK5, GLB1L, GLI4, GLIPR2, GLOD4, GLP1R, GLRA1, GLRA2, GLRA3, GLRX3,
GLRX5, GLS, GLTP, GLUD1, GMDS, GMEB2, GMFB, GMPPA, GMPS, GNAI1, GNAI2, GNAO1, GNAO1-AS1, GNB1, GNB2, GNG4, GNG5, GNL3, GNPAT, GNPDA1, GNPTG, GNRHR2, GOLGA3, GOLGA7B, GOLGA8A,
GOLPH3, GORASP1, GORASP2, GOSR1, GOT1, GPAM, GPATCH1, GPATCH3, GPATCH4, GPBP1, GPBP1L1, GPC5, GPCPD1, GPD2, GPHN, GPIHBP1, GPN1, GPN2, GPN3, GPR107, GPR137, GPR150, GPR155, GPR158, GPR26,
GPR35, GPR39, GPR6, GPR78, GPRC5A, GPRC5C, GPRIN1, GPS1, GPS2, GPX1, GPX4, GRB2, GREB1L, GRHPR, GRIA2, GRID1, GRIN1, GRIN2A, GRIN3A, GRINA, GRIPAP1, GRK6, GRM1, GRM2, GRM4,
GRM5, GRPEL1, GRPEL2, GRWD1, GSE1, GSPT2, GSS, GSTA4, GSTCD, GSTO2, GSTP1, GSX1, GTF2A1, GTF2A2, GTF2B, GTF2H1, GTF2H3, GTF2H5, GTF2I, GTF3C2, GTF3C3, GTF3C5, GTF3C6, GTPBP10, GTSE1,
GTSE1-DT, GUCD1, GUCY1A2, GULP1, GUSB, GUSBP2, GXYLT1, GYPC, GYS1, H1-0, H1-10, H1-10-AS1, H1-2, H1-3, H1-4, H1-5, H19, H2AC11, H2AC12, H2AC13, H2AC14, H2AC15, H2AC16, H2AC17, H2AC20,
H2AC21, H2AC4, H2AC6, H2AC7, H2AC8, H2AJ, H2AX, H2AZ1, H2AZ2, H2BC10, H2BC11, H2BC12, H2BC13, H2BC14, H2BC15, H2BC17, H2BC21, H2BC3, H2BC4, H2BC5, H2BC6, H2BC7, H2BC8, H3-3A, H3-3B,
H3C1, H3C10, H3C11, H3C2, H3C3, H3C4, H3C8, H3P6, H4C1, H4C11, H4C13, H4C16, H4C2, H4C3, H4C4, H4C5, H4C8, HACD2, HACL2, HADHA, HADHB, HAGH, HAGHL, HAP1, HAPSTR1,
HARS1, HARS2, HAS2, HAUS2, HAUS7, HAUS8, HAX1, HBA1, HBA2, HBQ1, HBS1L, HCFC1, HCFC1R1, HCFC2, HCN1, HCN2, HCN3, HDAC1, HDAC2, HDAC3, HDAC4, HDAC6, HDAC7, HDDC2, HDDC3,
HDGF, HDHD2, HDLBP, HEATR1, HEATR5A, HEBP2, HECTD1, HECTD2, HECTD3, HELQ, HEMK1, HEMK2, HENMT1, HERC1, HERC4, HERPUD1, HERPUD2, HES1, HES2, HES3, HES4, HEXA, HEXA-AS1, HEXD, HEXIM1,
HEXIM2, HEY1, HFM1, HGS, HHATL, HIBCH, HIF1AN, HIGD2A, HIGD2B, HILPDA, HINT1, HINT2, HINT3, HIRA, HIRIP3, HJURP, HLTF, HMBS, HMGA1, HMGA2, HMGB1, HMGB2, HMGCL, HMGCR, HMGN1,
HMGN2, HMGN4, HMGXB4, HMMR, HMOX1, HNF1A, HNRNPA1, HNRNPA1L2, HNRNPA1P10, HNRNPA2B1, HNRNPA3, HNRNPAB, HNRNPD, HNRNPDL, HNRNPF, HNRNPH1, HNRNPH3, HNRNPK, HNRNPL, HNRNPLL, HNRNPR, HNRNPU, HNRNPUL1, HNRNPUL2, HNRNPUL2-BSCL2,
HOMER1, HOMEZ, HOTAIRM1, HOXA1, HOXB2, HOXB5, HOXB6, HOXB7, HOXB8, HOXB9, HOXC10, HOXC11, HOXC13, HOXC4, HOXC5, HOXC6, HP1BP3, HPCA, HPCAL4, HPD, HPRT1, HPS1, HPS3, HPS4, HPS5,
HRAS, HRCT1, HRH3, HS2ST1, HS3ST2, HSBP1, HSBP1L1, HSD17B12, HSF2BP, HSP90AA1, HSP90AB1, HSP90B1, HSPA14, HSPA1L, HSPA4, HSPA5, HSPA8, HSPA9, HSPB1, HSPB6, HSPBP1, HSPD1, HSPE1, HSPE1-MOB4, HSPG2,
HSPH1, HTATSF1, HTR1A, HTR1B, HTR5A, HTRA2, HTT, HTT-AS, HUS1, HYCC1, HYI, IAH1, IARS1, IBA57, IBTK, ICE1, ICE2, ID1, ID2, IDE, IDH1, IDH2, IDH3B, IDI1, IDS,
IER2, IER3, IER5, IER5L, IFIT5, IFITM10, IFT122, IFT140, IFT46, IFT56, IFT80, IFT81, IGF2BP1, IGF2BP2, IGF2BP3, IGF2R, IGFBP4, IGHMBP2, IKBKG, IKZF5, IL10RB, IL11, IL13RA1, IL17RB, IL4I1,
IL6ST, IL9, ILF2, ILF3, ILK, ILRUN, IMMT, IMP3, IMP4, IMPA1, IMPACT, IMPDH2, INA, INAFM1, INF2, ING5, INHBB, INO80, INO80C, INO80E, INPP5F, INSM2, INTS1, INTS12, INTS13,
INTS14, INTS15, INTS2, INTS4, INTS5, INTS6, INTS7, IP6K2, IPO11, IPO13, IPO4, IPO7, IPO9, IQCE, IQCH, IQCK, IQCN, IQGAP1, IQSEC3, IRAG1-AS1, IRAK1, IRAK1BP1, IREB2, IRF1, IRF2BP1,
IRF2BP2, IRF2BPL, IRF3, IRF7, IRS1, ISCA1, ISCU, ISG20L2, ISOC2, IST1, ISY1, ISY1-RAB43, ITGA2, ITGA3, ITGAV, ITGB1, ITGB3BP, ITGB5, ITIH1, ITPKA, ITPR2, ITPR3, ITPRID2, ITPRIPL2, ITSN2,
IVNS1ABP, IZUMO4, JADE2, JAG1, JAK1, JMJD1C, JMJD6, JMJD8, JPT1, JPT2, JPX, JRK, JUN, JUNB, JUP, KANSL2, KANSL3, KARS1, KAT5, KAT6B, KAT7, KATNA1, KATNBL1, KAZALD1, KBTBD2,
KBTBD4, KBTBD7, KCNB1, KCNC1, KCNC2, KCNH4, KCNH6, KCNH8, KCNK12, KCNK3, KCNMA1, KCNQ5, KCNS2, KCNV1, KCTD10, KCTD13, KCTD14, KCTD15, KCTD18, KCTD2, KCTD20, KCTD5, KCTD7, KDELR2, KDM1A,
KDM2A, KDM3B, KDM4A, KDM4D, KDM5A, KDM5B, KEAP1, KHDC1, KHDC4, KHDRBS1, KIAA0319L, KIAA0586, KIAA0753, KIF11, KIF14, KIF16B, KIF18B, KIF20B, KIF21A, KIF22, KIF5B, KIF9, KIFBP, KIN, KLC1,
KLC2, KLC4, KLF10, KLF11, KLF16, KLF6, KLF7, KLHDC1, KLHDC4, KLHL15, KLHL17, KLHL18, KLHL2, KLHL20, KLHL21, KLHL27, KLHL35, KLHL4, KLHL42, KLHL7, KLLN, KMT2A, KMT2C, KMT2E, KMT5B,
KNDC1, KNOP1, KNSTRN, KNTC1, KPNA2, KPNA3, KPNA5, KPNB1, KRABD4, KRAS, KRCC1, KRI1, KRR1, KRT10, KRT17, KRT18, KRT19, KRT8, KRT80, KRT86, KYAT3, L1CAM, LACC1, LACTB2, LAGE3,
LAMA5, LAMB1, LAMB2, LAMB3, LAMP1, LAMP5, LAMTOR1, LAMTOR2, LAMTOR4, LAMTOR5, LANCL1, LANCL2, LAPTM4A, LAPTM4B, LARGE2, LARP4, LARS1, LAS1L, LAT2, LATS1, LBX2, LCA5, LCMT2, LDAH, LDB1,
LDHA, LDHAL6A, LDHB, LDLR, LEMD2, LEMD3, LENG1, LENG8, LEO1, LETMD1, LGALS1, LGALS8-AS1, LGMN, LGR5, LHB, LHFPL4, LHFPL5, LHPP, LHX1, LHX3, LIG3, LIG4, LIMD2, LIMS1, LIN28A,
LIN37, LIN54, LIN9, LINC00240, LINC00273, LINC00313, LINC00324, LINC00339, LINC00467, LINC00471, LINC00485, LINC00525, LINC01465, LINC01547, LINC02870, LINS1, LIPA, LIPG, LMAN2, LMBR1, LMF2, LMNB1, LMNTD2, LMX1B, LNP1,
LNPEP, LNX2, LOC100128164, LOC100128398, LOC100131564, LOC100131655, LOC100131691, LOC100133315, LOC100240734, LOC100268168, LOC100272217, LOC100287042, LOC100288181, LOC100288911, LOC100289230, LOC100289361, LOC100289511, LOC100289561, LOC100499489, LOC100506083, LOC100506207, LOC100506469, LOC100506585, LOC100507217, LOC100507250,
LOC100507373, LOC100507501, LOC100507557, LOC100507634, LOC100630918, LOC100630923, LOC143666, LOC145783, LOC148413, LOC148709, LOC150776, LOC200726, LOC256880, LOC283335, LOC284080, LOC339803, LOC344967, LOC391322, LOC399815, LOC440028, LOC440600, LOC643770, LOC643923, LOC644656, LOC644961,
LOC646626, LOC646903, LOC647323, LOC648987, LOC652276, LOC728613, LOC728752, LOC729911, LOC730101, LOC730102, LOC81691, LOC93622, LONP1, LOX, LOXL4, LPCAT3, LPXN, LRCH3, LRCH4, LRFN4, LRIT2, LRP11, LRP3, LRP6, LRPPRC,
LRR1, LRRC14, LRRC14B, LRRC24, LRRC27, LRRC28, LRRC37A3, LRRC41, LRRC45, LRRC46, LRRC47, LRRC49, LRRC56, LRRC57, LRRC58, LRRC59, LRRC8B, LRRC8D, LRRK1, LRSAM1, LRWD1, LSG1, LSM14A, LSM14B, LSM3,
LSM4, LSM5, LSM6, LSM7, LTAP1, LTBP3, LTO1, LUC7L, LUC7L2, LUC7L3, LUZP1, LYPLA2, LYPLAL1, LYRM1, LYRM4, LYSMD1, LYSMD3, LZIC, LZTS2, MACROH2A1, MAD1L1, MAD2L1, MADD, MAF1, MAFG,
MAFG-AS1, MAGEF1, MAGI2, MAGI2-AS3, MAIP1, MALAT1, MALL, MALT1, MAML1, MAML3, MAN1A2, MAN2C1, MANEAL, MAP10, MAP1B, MAP1LC3B, MAP2K5, MAP2K7, MAP3K10, MAP3K11, MAP3K14, MAP3K20, MAP3K4, MAP3K6, MAP3K7,
MAP4K1, MAPDA, MAPK11, MAPK14, MAPK1IP1L, MAPK6, MAPK7, MAPK8IP1, MAPK8IP2, MAPK8IP3, MAPKAPK5, MAPKAPK5-AS1, MARCHF11, MARCHF4, MARCHF6, MARCHF7, MARCKSL1, MARS1, MARS2, MAT2A, MATCAP1, MATCAP2, MATR3, MAX, MAZ,
MB21D2, MBD3, MBD4, MBLAC2, MBNL1, MBOAT7, MBP, MBTD1, MBTPS2, MC1R, MCAT, MCCC2, MCEE, MCL1, MCM2, MCM4, MCM7, MCM8, MCMBP, MCMDC2, MCRIP1, MCTS2, MCU, MDC1, MDH2,
MDM2, MDM4, MDN1, MDP1, ME3, MEAF6, MED10, MED11, MED12, MED16, MED17, MED18, MED19, MED20, MED22, MED23, MED24, MED29, MED7, MED9, MEF2A, MEF2D, MEFV, MEGF8, MEIS2,
MELK, MEMO1, MEN1, MEPCE, MESP2, MET, METAP1, METAP1D, METAP2, METRN, METRNL, METTL1, METTL17, METTL18, METTL22, METTL23, METTL25, METTL25B, METTL27, METTL5, METTL6, METTL8, MEX3B, MEX3C, MFAP3,
MFGE8, MFN2, MFSD11, MFSD12, MGA, MGAT1, MGAT2, MGAT4B, MGAT5B, MGME1, MGMT, MGST3, MIB1, MIB2, MICAL1, MICALL2, MICU1, MICU2, MIDN, MIEF1, MIEN1, MIER1, MIER3, MIF4GD, MIIP,
MINDY1, MINPP1, MIR1204, MIR1224, MIR1229, MIR124-2, MIR124-3, MIR1253, MIR1257, MIR1281, MIR1282, MIR1292, MIR132, MIR133B, MIR1538, MIR1539, MIR17, MIR17HG, MIR184, MIR18A, MIR1908, MIR191, MIR1915, MIR1915HG, MIR193A,
MIR19A, MIR19B1, MIR20A, MIR21, MIR212, MIR3131, MIR3143, MIR3153, MIR3175, MIR3178, MIR3184, MIR3189, MIR3190, MIR3191, MIR3193, MIR3613, MIR3615, MIR3648-1, MIR3649, MIR3650, MIR3651, MIR3652, MIR3656, MIR3661, MIR3678,
MIR3684, MIR3687-1, MIR3912, MIR3913-1, MIR3913-2, MIR3917, MIR423, MIR425, MIR4257, MIR4266, MIR4426, MIR4449, MIR4470, MIR4472-2, MIR4482, MIR4492, MIR4516, MIR4519, MIR4522, MIR4523, MIR4638, MIR4651, MIR4678, MIR4687, MIR4690,
MIR4733, MIR4734, MIR4738, MIR4740, MIR4741, MIR4754, MIR4756, MIR4757, MIR4784, MIR564, MIR611, MIR632, MIR636, MIR641, MIR659, MIR663A, MIR663B, MIR675, MIR7-3, MIR7-3HG, MIR718, MIR92B, MIR935, MIRLET7BHG, MIRLET7I,
MIS12, MIS18A, MIS18BP1, MISP, MITD1, MIX23, MKI67, MLEC, MLLT10, MLLT6, MLST8, MLXIP, MMAA, MMAB, MMADHC, MMP17, MMP24, MMS19, MNAT1, MNT, MNX1, MOB2, MOB3A, MOB4, MOCS3,
MOGS, MORC3, MORF4L2, MORN1, MORN2, MOSMO, MOSPD1, MPDU1, MPG, MPHOSPH10, MPLKIP, MPND, MPV17, MRFAP1, MRGBP, MRM2, MRM3, MRNIP, MRPL1, MRPL10, MRPL11, MRPL12, MRPL13, MRPL15, MRPL16,
MRPL17, MRPL18, MRPL2, MRPL20, MRPL21, MRPL22, MRPL23, MRPL24, MRPL27, MRPL3, MRPL30, MRPL32, MRPL33, MRPL35, MRPL38, MRPL39, MRPL4, MRPL40, MRPL42, MRPL43, MRPL44, MRPL45, MRPL47, MRPL48, MRPL49,
MRPL51, MRPL53, MRPL55, MRPL58, MRPL9, MRPS10, MRPS12, MRPS15, MRPS16, MRPS17, MRPS18C, MRPS21, MRPS22, MRPS23, MRPS24, MRPS26, MRPS28, MRPS31, MRPS34, MRPS35, MRPS6, MRPS7, MRTO4, MSANTD2, MSANTD3
